# Autoimmune polyglandular syndrome type 2

Organism: Homo sapiens
Source: Enrichr library Rare Diseases GeneRIF ARCHS4 Predictions
Set type: genes associated with a disease
Resource: https://www.ncbi.nlm.nih.gov/gene/about-generif

Genes (200):
RASSF5, ISG20, SUSD6, RPS6KA1, LYN, IL4R, EPSTI1, RFTN1, HLA-DMB, IRF2, PILRA, CYTH1, CSK, CD4, GPR132, CCR5, ADA2, PML, SIGLEC1, RNF19B, ICAM1, MX2, TNFRSF1B, LGALS9, BCL3,
OASL, CIITA, NFKBIE, CYTH4, OAS3, LCP1, SP100, MX1, TAP1, HELZ2, B2M, IRF1, ZC3H12A, LAP3, RAC2, DTX3L, STAT6, PIK3CD, LITAF, LILRB1, CASP1, CD80, NOD2, LAPTM5, HLA-DPA1,
TICAM1, APOL3, TNFSF10, HLA-A, MAPK13, LCP2, HLA-DMA, ARHGAP45, ADAM8, SLC43A2, SECTM1, VAV1, HLA-DRB1, IL10RA, GMIP, XXBAC-BPG246D15.9, IL16, MYD88, HLA-DRA, PARP9, SOCS1, RUNX3, IFIT3, CD53, HCK,
ARHGAP27, UBA7, NCF2, HLA-E, GBP1, PARP10, HLA-DPB1, LSP1, CTSS, ITGAX, GCH1, GBP2, SQOR, EHD1, AMPD3, MVP, ZNFX1, STX11, XAF1, CCR7, ADGRE2, PARP12, AKNA, CTSH, FNBP1,
SASH3, HLA-DRB3, DENND1C, PIK3AP1, NCF1, SLAMF7, CCDC88B, TNFRSF14, PARP14, SP110, SP140, LILRB4, IL21R, OAS2, NLRC5, CD274, MAP4K1, PLEKHO1, IFI35, CD37, MSC, TCIRG1, IRF7, OAS1, TNFAIP2,
DHX58, SLC15A3, SMAP2, DOCK2, SBNO2, HLA-B, TNFSF9, CD40, PIK3R5, SGPP2, TFEB, SAMHD1, PRKCD, FMNL1, LY75, THEMIS2, TNFAIP8, HLA-C, TSPAN33, DUSP2, NFKB1, LPXN, HLA-DQB1, JAK3, ADORA2A,
OSCAR, IRF9, CD74, ARHGAP30, IRF5, PHF11, TRIM22, PSD4, IL15RA, CASP4, CMPK2, HLA-DOA, TNIP1, RASAL3, TYMP, MYO1G, MCOLN2, IFI30, PSMB9, LILRB2, MOB3A, MAN2B1, PTPN6, IFIH1, STXBP2,
NCF1C, RHOG, NCKAP1L, CORO1A, FGD2, ADPRH, APOL6, GBP4, NINJ1, SLAMF1, TRAF1, PTK2B, NFKB2, TEP1, WAS, UNC93B1, SHFL, CD86, APOL2, GPSM3, CD48, RHBDF2, RELB, HCLS1, WIPF1
